Organism: Gallus gallus
Source: Gene Ontology annotations
Aspect: biological process
Evidence codes: IEA electronic annotation

Genes annotated directly (3):
- TIMP3 (TIMP metallopeptidase inhibitor 3): involved in, IEA
- GDPD2 (glycerophosphodiester phosphodiesterase domain containing 2): involved in, IEA
- FAP (fibroblast activation protein alpha): involved in, IEA

GO term: negative regulation of extracellular matrix disassembly
Any process that decreases the rate, frequency or extent of extracellular matrix disassembly. Extracellular matrix disassembly is a process that results in the breakdown of the extracellular matrix.
Identifier: GO:0010716
Synonyms: down regulation of extracellular matrix disassembly; down-regulation of extracellular matrix disassembly; downregulation of extracellular matrix disassembly; negative regulation of extracellular matrix breakdown; negative regulation of extracellular matrix degradation
Parent terms: is a regulation of extracellular matrix disassembly; is a negative regulation of extracellular matrix organization
Regulates: negatively regulates extracellular matrix disassembly
